microRNA family (representative): cel-miR-1824
Species: Caenorhabditis elegans
Database: TargetScan Worm 6.2
Method: predicted from conserved seed matches in 3' UTRs; 8mer sites are usually the strongest, then 7mer-m8 and 7mer-A1

Predicted targets with a conserved site (76):
- C02B10.3 (EGF-like domain-containing protein C02B10.3)
- C09F5.1 (BRICHOS domain-containing protein;BRICHOS domain-containing protein C09F5.1)
- C26G2.2 (Hyphal_reg_CWP domain-containing protein)
- C44C10.9 (CX domain-containing protein;Microtubule-associated protein Jupiter)
- cerk-1 (Ceramide kinase 1)
- cle-1 (Collagen alpha-1(XVIII) chain;Endostatin domain-containing protein;Fibronectin type-III domain-containing protein)
- col-101 (Nematode cuticle collagen N-terminal domain-containing protein)
- col-181 (Nematode cuticle collagen N-terminal domain-containing protein)
- col-98 (Nematode cuticle collagen N-terminal domain-containing protein)
- cpg-9 (Chondroitin proteoglycan 9)
- D2005.6 (MARVEL domain-containing protein)
- D2023.1 (Cytochrome b5;Cytochrome b5 heme-binding domain-containing protein;Serpentine Receptor, class T)
- D2092.4 (Thioredoxin domain-containing protein)
- deb-1 (Vinculin)
- egl-44 (TEA domain-containing protein;Transcription enhancer factor-like protein egl-44)
- elf-1 (ETS domain-containing protein)
- emb-9 (Collagen alpha-1(IV) chain)
- epic-1 (Ascaris suum EPICuticlin protein related)
- epic-2 (Ascaris suum EPICuticlin protein related)
- F26E4.3 (putative peptidase C1-like protein F26E4.3)
- F32B5.6 (BTB domain-containing protein;MIF4G domain-containing protein)
- F38E9.1 (PLCXc domain-containing protein)
- F45E4.5 (YTH domain-containing protein;uncharacterized protein)
- F49E11.2 (G-protein coupled receptors family 1 profile domain-containing protein)
- gon-1 (A disintegrin and metalloproteinase with thrombospondin motifs gon-1;Peptidase M12B domain-containing protein)
- gsnl-1 (Gelsolin-like protein 1)
- gtap-1 (Dynein heavy chain 7, axonemal)
- hlh-11 (Helix-loop-helix protein 11)
- htz-1 (Histone H2A.V)
- ifb-1 (Intermediate filament protein ifb-1)
- K11H12.7 (Protein sleepless)
- kin-20 (Casein kinase I isoform delta)
- larp-5 (HTH La-type RNA-binding domain-containing protein)
- lec-1 (32 kDa beta-galactoside-binding lectin;Galectin)
- lec-3 (32 kDa beta-galactoside-binding lectin lec-3;Galectin;gaLECtin)
- let-2 (Collagen alpha-2(IV) chain)
- let-805 (Fibronectin type-III domain-containing protein;SHOCT domain-containing protein)
- lgg-2 (Protein lgg;Protein lgg-2)
- lim-7 (LIM/homeobox protein lim-7)
- lir-1 (BED-type domain-containing protein;LIn-26 Related)
- lmn-1 (Lamin-1)
- magu-3 (Guanylate kinase-like domain-containing protein)
- mig-6 (Papilin)
- mtm-3 (Phosphatidylinositol-3,5-bisphosphate 3-phosphatase MTMR3)
- myo-5 (MYOsin heavy chain structural genes)
- ndub-11 (NADH dehydrogenase)
- nssp-57 (TransThyretin-Related family domain)
- nssp-60 (UPF0506 domain-containing protein)
- ost-1 (Kazal-like domain-containing protein;SPARC)
- pana-1 (Apple domain-containing protein)
- pmpl-1 (UPF0057 membrane protein F47B7.1)
- pqn-52 (DUF1080 domain-containing protein)
- sams-1 (putative S-adenosylmethionine synthase 1)
- sem-5 (Sex muscle abnormal protein 5)
- slfl-5 (Tr-type G domain-containing protein)
- snf-11 (Transporter)
- T03G6.3 (Ectonucleotide pyrophosphatase/phosphodiesterase family member 6)
- T05B4.4 (pseudo)
- T20B5.2 (uncharacterized protein)
- T21B6.3 (Apple domain-containing protein)
- tag-343 (RNA polymerase II-associated factor 1 homolog)
- twf-2 (Twinfilin)
- twk-18 (TWiK family of potassium channels protein 18)
- tyr-2 (ShKT domain-containing protein)
- ulp-4 (Ubiquitin-like protease 4)
- unc-52 (Basement membrane proteoglycan;Basement membrane-specific heparan sulfate proteoglycan core protein;Ig-like domain-containing protein)
- unc-64 (Syntaxin-1A homolog)
- unc-70 (Spectrin beta chain)
- utx-1 (JmjC domain-containing protein)
- vab-10 (Calponin-homology (CH) domain-containing protein;GAR domain-containing protein;Microtubule-actin cross-linking factor 1;Nesprin-1;Spectrin beta chain)
- W03F8.4 (EKC/KEOPS complex subunit TPRKB)
- W03G11.4 (uncharacterized protein)
- Y97E10C.1 (uncharacterized protein)
- ZC116.1 (Prion-like-(Q/N-rich)-domain-bearing protein)
- ZK632.9 (uncharacterized protein)
- zyx-1 (Zyxin)
